Organism: Caenorhabditis elegans
Source: GTRD 18.06 (part 2 of 3)
Method: at least one ChIP-seq meta-cluster of the factor in the promoter, -1000 to +100 bp from the transcription start site

Bound genes, continued:
eif-3.E, eif-3.J, eif-6, ekl-4, ekl-5, elb-1, elmd-1, elo-2, elo-5, elo-6, elo-9, elof-1, elp-1, elt-2, elt-7, emb-1, emb-4, emre-1, endu-1, endu-2, enee-1, enol-1, enpl-1, ent-4, ent-6,
ent-7, eor-1, eor-2, epc-1, epg-4, epg-5, epg-6, epg-7, epg-9, ephx-1, epic-1, epic-2, eps-8, ept-1, erfa-1, erfa-3, ergi-3, eri-12, erm-1, ero-1, erp-44.1, etfa-1, etr-1, ets-10, ets-4,
evl-14, exc-13, exc-15, exo-1, exos-3, exos-8, F01D4.5, F01D5.1, F01D5.10, F01D5.3, F01G4.6, F02C12.1, F02C12.3, F02D10.11, F02D10.12, F02D10.t2, F02E8.7, F02E8.8, F02E9.5, F07A11.13, F07A11.4, F07A11.5, F07C6.2, F07E5.5, F07F6.2,
F07H5.5, F08A7.1, F08B12.4, F08B6.6, F08B6.7, F08C6.5, F08F1.3, F08F3.12, F08F3.4, F08F3.8, F08G12.3, F08G12.5, F08G2.10, F08G2.12, F08G2.13, F08G2.17, F08G2.4, F08G2.5, F08G5.18, F08G5.3, F08G5.t1, F08G5.t2, F08G5.t3, F08H9.15, F09A5.10,
F09B12.3, F09B9.8, F09C12.2, F09C8.1, F09E10.10, F09E10.14, F09E5.10, F09E5.11, F09E5.18, F09E5.22, F09E5.3, F09E5.8, F09E5.9, F09F3.8, F09F7.5, F09F7.6, F09G2.14, F09G2.2, F09G8.7, F10A3.17, F10C1.14, F10C1.17, F10C1.18, F10C1.t2, F10C2.3,
F10D2.10, F10D2.8, F10D7.5, F10E9.12, F10E9.13, F10E9.4, F10E9.5, F10E9.7, F10F2.10, F10F2.12, F10G7.9, F11A1.t2, F11A5.15, F11A5.20, F11C1.14, F11E6.21, F11G11.5, F12A10.1, F12D9.4, F12D9.t2, F12E12.12, F12F6.11, F12F6.13, F12F6.14, F12F6.17,
F13A7.11, F13B12.1, F13B12.13, F13B12.15, F13B12.2, F13B12.3, F13D11.13, F13D11.22, F13D11.4, F13D11.9, F13E6.10, F13G11.145, F13G3.10, F13H10.3, F13H10.6, F13H6.11, F13H6.15, F13H6.18, F13H6.4, F13H6.7, F13H6.9, F13H8.1, F13H8.11, F13H8.2, F14B4.4,
F14B4.t1, F14B4.t2, F14B6.t2, F14B8.6, F14B8.t1, F14D12.10, F14E5.2, F14H3.12, F15B9.14, F15B9.t1, F15E6.3, F15G9.8, F15G9.t1, F15G9.t2, F16A11.13, F16A11.5, F16A11.7, F16B12.6, F16B4.4, F16F9.1, F16F9.11, F16F9.14, F16F9.4, F16F9.6, F16F9.8,
F16F9.9, F16G10.14, F16G10.15, F16G10.6, F17A9.4, F17A9.5, F17B5.1, F17C11.12, F17C11.15, F17C11.24, F17C11.4, F17C8.12, F17C8.8, F17E5.2, F17H10.1, F17H10.2, F18A1.10, F18A11.10, F18A11.11, F18A11.8, F18C5.10, F18C5.13, F18C5.t1, F18E3.11, F18E3.13,
F18G5.10, F18G5.6, F18H3.4, F18H3.7, F19B10.1, F19B10.13, F19B2.5, F19B6.1, F19C6.11, F19C6.5, F19C6.8, F19C7.2, F19C7.4, F19G12.14, F19G12.4, F19G12.8, F19H6.t1, F19H8.6, F19H8.t1, F20D1.13, F20D1.15, F20D1.3, F20D12.10, F20D12.12, F20D6.5,
F20G2.1, F20G2.2, F20G2.3, F20G2.5, F20G2.9, F20H11.4, F21A3.11, F21C10.10, F21C10.9, F21C3.t1, F21D5.3, F21D5.4, F21D5.7, F21F3.6, F21F3.7, F21G4.1, F22A3.11, F22A3.13, F22A3.17, F22B3.16, F22B3.20, F22B8.7, F22B8.9, F22E10.7, F22E12.10,
F22E12.9, F22E5.17, F22F7.2, F22F7.8, F22G12.8, F22H10.2, F22H10.3, F23A7.t1, F23C8.14, F23D12.11, F23D12.t1, F23D12.t2, F23F12.13, F23H12.3, F25B4.13, F25B4.14, F25B4.3, F25B4.4, F25B4.7, F25B4.8, F25D1.10, F25D1.11, F25D1.5, F25D7.11, F25D7.8,
F25D7.9, F25E2.3, F25E5.1, F25E5.5, F25F2.1, F25F6.4, F25F6.t1, F25F6.t2, F25H2.4, F25H9.7, F26A3.4, F26D11.16, F26D12.99, F26E4.14, F26E4.16, F26E4.2, F26F12.11, F26F12.15, F26F12.3, F26F2.7, F26F4.14, F26G1.2, F27C1.16, F27C1.17, F27C1.2,
F27D4.11, F27D9.11, F27D9.13, F27D9.9, F27E5.7, F27E5.9, F28A12.6, F28A12.7, F28A12.9, F28B1.10, F28B1.13, F28C1.3, F28C10.3, F28C6.11, F28D1.13, F28E10.1, F28F5.11, F28F5.6, F28F8.12, F28F8.t2, F28F8.t3, F28G4.3, F28H6.6, F28H6.7, F28H6.8,
F28H6.9, F28H6.t1, F28H6.t2, F28H6.t3, F28H7.3, F29A7.3, F29A7.6, F29B9.11, F29B9.8, F29C4.9, F29D10.6, F29D10.7, F29D11.3, F29F11.13, F29F11.15, F29F11.21, F29F11.7, F29F11.8, F29G6.4, F29G9.10, F30D4.1, F30F8.5, F30H5.4, F31A3.3, F31A3.7,
F31C3.6, F31D4.2, F31E8.4, F31F4.1, F31F7.5, F31F7.6, F32A11.1, F32A5.8, F32A6.12, F32A6.t1, F32B4.t1, F32D1.3, F32D8.13, F32D8.3, F32E10.10, F32F2.2, F32F2.3, F32G8.10, F32G8.11, F32H5.1, F32H5.3, F33A8.11, F33C8.7, F33C8.9, F33D4.4,
F33E2.4, F33G12.6, F33H2.3, F34H10.6, F34H10.7, F34H10.8, F35A5.8, F35B12.10, F35B12.13, F35C11.4, F35C5.1, F35C8.5, F35D11.4, F35E12.6, F35E12.9, F35E8.10, F35F10.1, F35F11.4, F35G2.12, F35G2.9, F35H8.10, F35H8.2, F35H8.t1, F36A2.3, F36A2.7,
F36A2.9, F36D4.11, F36D4.5, F36G9.13, F36H1.13, F36H1.15, F36H1.17, F37A8.7, F37B12.1, F37B12.10, F37B12.5, F37B12.9, F37B4.15, F37C12.10, F37C12.21, F37C4.4, F37C4.5, F37C4.6, F37C4.8, F37H8.10, F37H8.8, F38A1.11, F38A1.17, F38A5.2, F38A6.7,
F38B6.4, F38B7.15, F38B7.16, F38B7.3, F38E1.6, F38E11.10, F38E11.9, F38E9.8, F38G1.t2, F38H4.16, F39B2.14, F39B2.3, F39C12.1, F39C12.6, F39D8.3, F39E9.10, F39G3.3, F39H11.1, F40A3.2, F40A3.7, F40B5.2, F40B5.6, F40B5.7, F40D4.12, F40D4.16,
F40E3.5, F40F11.3, F40F11.5, F40F4.7, F40F8.1, F40F9.15, F40G9.5, F41A4.3, F41A4.t1, F41B5.11, F41C3.11, F41C3.7, F41C3.8, F41C6.7, F41D9.12, F41D9.2, F41D9.9, F41D9.t3, F41E6.15, F41E6.5, F41G3.18, F41H10.3, F41H10.36, F42A10.11, F42A10.12,
F42A10.6, F42A10.7, F42A9.11, F42A9.17, F42C5.14, F42C5.16, F42C5.6, F42D1.13, F42D1.7, F42F12.14, F42F12.4, F42F12.t1, F42G2.5, F42G2.7, F42G2.9, F42G4.5, F42G4.6, F42G8.16, F42H10.3, F42H10.6, F42H10.9, F43C11.3, F43C11.7, F43C9.t1, F43D2.7,
F43E12.4, F43E2.1, F43G6.14, F43G6.8, F43H9.3, F43H9.4, F43H9.5, F44A2.10, F44A2.t1, F44A6.4, F44A6.5, F44A6.7, F44A6.8, F44B9.11, F44D12.17, F44D12.18, F44E2.7, F44E5.14, F44E5.4, F44E5.5, F44E7.13, F44E7.17, F44E7.4, F44E7.5, F44E7.9,
F44E8.43, F44E8.44, F44F4.3, F45B8.9, F45D3.15, F45D3.16, F45D3.4, F45D3.8, F45D3.9, F45E1.5, F45F2.10, F45H7.11, F45H7.t1, F46A8.1, F46A9.10, F46B6.15, F46C3.9, F46E10.14, F46E10.15, F46F2.12, F46F6.5, F46G10.1, F46G10.4, F46G11.19, F46G11.t1,
F46G11.t2, F46H5.2, F46H5.4, F46H5.7, F46H6.12, F46H6.7, F46H6.8, F47B10.11, F47B7.11, F47B7.12, F47B8.17, F47B8.2, F47B8.3, F47B8.4, F47C8.2, F47C8.4, F47D12.9, F47E1.15, F47E1.9, F47F6.13, F47G3.4, F47G4.11, F47G4.9, F47G6.t1, F47G9.4,
F47H4.2, F48A11.4, F48A9.2, F48A9.4, F48A9.5, F48A9.6, F48C1.12, F48C1.9, F48C11.6, F48C5.7, F48C5.8, F48D6.5, F48D6.6, F48E3.11, F48E8.8, F48F7.5, F48F7.6, F48G7.10, F48G7.4, F49B2.8, F49C12.12, F49C12.7, F49C5.14, F49C5.15, F49C5.t2,
F49C5.t4, F49D11.12, F49D11.t1, F49D11.t2, F49E2.2, F49E2.8, F49F1.13, F49H12.11, F49H6.16, F49H6.5, F49H6.8, F52B10.11, F52B10.13, F52B10.14, F52B10.15, F52B10.19, F52B10.3, F52B10.6, F52B11.5, F52B5.9, F52D1.2, F52D10.12, F52D10.7, F52D10.9, F52D2.7,
F52E1.14, F52G2.3, F52G3.1, F52H2.12, F52H2.14, F52H2.3, F52H2.t1, F53A2.9, F53A9.8, F53B2.8, F53B3.8, F53C11.1, F53C11.4, F53C11.5, F53C3.1, F53C3.6, F53E10.1, F53F1.6, F53F10.7, F53F8.10, F53F8.t1, F53G12.12, F53G12.15, F53G12.16, F53H2.3,
F53H4.4, F54A5.4, F54A5.5, F54B8.4, F54C9.12, F54C9.14, F54C9.16, F54C9.17, F54C9.3, F54C9.9, F54D10.5, F54D12.16, F54D5.18, F54D5.22, F54D5.23, F54D5.3, F54D5.4, F54D5.9, F54D8.6, F54D8.7, F54E2.1, F54E4.11, F54E4.14, F54E4.17, F54E7.10,
F54E7.11, F54E7.6, F54F7.11, F54G8.6, F54H12.9, F54H5.10, F54H5.2, F55A11.1, F55A11.10, F55A11.11, F55A11.13, F55A12.16, F55A12.5, F55B11.4, F55B12.10, F55C10.8, F55C12.10, F55D12.1, F55F3.7, F55G1.19, F55G1.7, F55G11.3, F55G11.8, F55H12.3, F55H12.7,
F56A12.10, F56A12.8, F56A8.3, F56B3.11, F56C11.3, F56C4.4, F56C9.10, F56D1.11, F56D2.9, F56D5.2, F56D5.3, F56D5.6, F56D6.8, F56F10.10, F56F3.10, F56F3.11, F56G4.6, F56H11.8, F56H9.7, F57A10.2, F57A8.1, F57B10.16, F57B10.17, F57B9.1, F57C12.2,
F57C2.5, F57F5.7, F57G12.15, F57G12.2, F57G12.5, F57G12.6, F57G8.13, F57G8.t3, F58A4.16, F58A6.1, F58A6.12, F58B3.6, F58B4.5, F58E6.17, F58E6.8, F58F12.1, F58F9.3, F58F9.4, F58G1.11, F58H1.3, F58H1.6, F59A3.14, F59A3.7, F59A6.11, F59A7.8,
F59B1.2, F59B1.6, F59B1.8, F59B10.4, F59B10.6, F59B10.7, F59C12.7, F59C12.t2, F59C6.15, F59C6.16, F59C6.18, F59C6.19, F59E11.5, F59E12.14, F59F4.3, F59F5.10, F59G1.13, F59G1.14, F59H5.5, faah-2, faah-3, fah-1, fahd-1, famh-136, far-7,
farl-11, fars-1, fat-3, fat-4, fat-6, fau-1, fbf-2, fbl-1, fbp-1, fbxa-105, fbxa-127, fbxa-128, fbxa-134, fbxa-136, fbxa-137, fbxa-138, fbxa-143, fbxa-146, fbxa-157, fbxa-158, fbxa-161, fbxa-162, fbxa-163, fbxa-173, fbxa-175,
fbxa-176, fbxa-18, fbxa-180, fbxa-182, fbxa-189, fbxa-19, fbxa-190, fbxa-2, fbxa-21, fbxa-219, fbxa-24, fbxa-25, fbxa-26, fbxa-27, fbxa-29, fbxa-3, fbxa-31, fbxa-32, fbxa-33, fbxa-35, fbxa-4, fbxa-49, fbxa-50, fbxa-51, fbxa-54,
fbxa-55, fbxa-59, fbxa-6, fbxa-60, fbxa-63, fbxa-69, fbxa-70, fbxa-72, fbxa-73, fbxa-74, fbxa-76, fbxa-77, fbxa-79, fbxa-80, fbxa-82, fbxa-88, fbxa-9, fbxa-90, fbxa-99, fbxb-58, fbxb-7, fbxb-72, fbxb-85, fbxb-96, fbxc-19,
fbxc-29, fbxc-33, fbxc-36, fbxc-7, fbxl-2, fcho-1, fdgt-1, fdx-2, fib-1, figl-1, fil-1, fil-2, fip-4, fipp-1, fipr-17, fipr-21, fipr-22, fkb-1, fkb-2, fkb-3, fkb-5, fkb-6, fkh-7, fkh-9, fld-1,
fln-2, flr-4, flwr-1, fmo-1, fmo-2, fmo-3, fmo-5, fncm-1, fntb-1, folt-1, folt-3, fpn-1.1, fpn-1.2, frg-1, frl-1, frm-10, frm-4, frpr-5, fshr-1, ftn-1, ftt-2, fubl-2, fubl-3, fum-1, fust-1,
fut-2, fzr-1, gad-1, gad-3, gap-3, gba-1, gba-2, gba-4, gbas-1, gbb-1, gbf-1, gbh-1, gbh-2, gck-1, gck-4, gclm-1, gcsh-1, gcsh-2, gcst-1, gcy-11, gcy-28, gcy-33, gda-1, gdh-1, gei-8,
gem-4, ges-1, gex-3, gfi-1, gfi-3, ghi-1, gid-2, gid-8, git-1, glb-1, glb-5, glc-1, glc-2, gld-2, gldc-1, gldi-2, gldi-3, gldi-4, gldi-7, glit-1, gln-1, gln-3, glna-1, glo-1, glo-3,
glo-4, glp-4, glr-6, glt-1, gly-12, gly-20, gly-6, gly-8, gmeb-1, gmpr-1, gmps-1, gob-1, gon-4, got-2.2, gpa-12, gpa-17, gpa-9, gpap-1, gpc-2, gpcp-1, gpcp-2, gpdh-2, gpi-1, gpx-1, gpx-5,
gpx-6, gpx-7, grd-1, grk-1, grl-11, grld-1, grsp-1, grsp-2, grsp-3, gsa-1, gskl-1, gsp-1, gsr-1, gss-1, gst-13, gst-19, gst-20, gst-21, gst-22, gst-27, gst-28, gst-29, gst-32, gst-33, gst-36,
gst-38, gst-42, gst-43, gst-44, gst-5, gst-6, gst-7, gstk-1, gsto-2, gsy-1, gta-1, gtbp-1, gtl-1, gtnt-12, gtnt-28, gtnt-42, gtnt-51, gtsf-1, guk-1, gut-2, gyf-1, H01A20.2, H01A20.5, H01M10.1, H03A11.8,
H05C05.1, H06A10.3, H06A10.t1, H06H21.8, H06I04.11, H06I04.12, H06I04.13, H06I04.8, H06I04.9, H08J11.8, H09I01.2, H10D18.6, H10E21.1, H11E01.2, H11E01.3, H13N06.10, H13N06.9, H14A12.8, H18N23.2, H20E11.1, H21P03.8, H21P03.9, H22K11.8, H23N18.5, H23N18.6,
H28G03.2, H34I24.2, H35N09.2, H35N09.t1, H35N09.t2, H36N01.1, H36N01.4, H41C03.3, H43E16.1, hacd-1, hacl-1, hadb-1, haf-3, haf-4, haf-7, haf-9, ham-2, haps-1, har-1, hars-1, hat-1, hbl-1, hcp-1, hda-1, hecd-1,
hel-1, hex-2, hex-3, hgap-1, hgap-2, hgo-1, hil-7, hinf-1, hint-3, hipr-1, his-24, his-3, his-37, his-4, his-5, his-6, his-61, his-62, his-67, his-68, hizr-1, hlh-11, hlh-13, hlh-30, hmbx-1,
hmg-1.1, hmg-1.2, hmg-11, hmg-6, hmgr-1, hmgs-1, hmit-1.1, hmit-1.3, hmp-1, hosl-1, hphd-1, hpk-1, hpo-11, hpo-13, hpo-15, hpo-18, hpo-19, hpo-2, hpo-34, hpo-8, hpo-9, hpr-17, hpr-9, hprt-1, hrde-4,
hrg-1, hrg-10, hrg-11.2, hrg-2, hrg-3, hrg-4, hrg-6, hrg-7, hrg-9, hrpa-1, hrpf-1, hrpf-2, hrpk-1, hrpl-1, hrpu-1, hrpu-2, hsp-1, hsp-110, hsp-16.2, hsp-16.41, hsp-3, hsp-4, hsp-6, hsp-60, hsp-90,
hsr-9, hst-2, hst-6, htz-1, hum-2, hum-4, hum-8, hxk-2, hxk-3, hyl-1, hyl-2, hyls-1, icd-1, icd-2, idh-1, idh-2, idha-1, idhg-2, ifas-3, ifb-2, ifbp-1, ifc-1, ifc-2, ifd-1, ifd-2,
ife-2, ife-3, ifet-1, iff-2, ifg-1, ifo-1, ify-1, igdb-2, ikke-1, ile-2, ima-1, ima-2, ima-3, imb-1, imb-3, immp-1, immt-1, imp-2, imp-3, impt-1, ina-1, inft-2, ins-12, ins-35, ins-39,
ins-7, ints-1, ints-2, ints-4, ints-5, ints-8, inx-12, inx-13, inx-15, inx-16, ipla-1, ipla-3, ipla-6, ipla-7, ippk-1, irg-1, irg-3, irg-4, irg-7, irg-8, irld-13, irld-46, iscu-1, islo-1, isp-1,
istr-1, isy-1, itr-1, ivns-1, jhdm-1, jmjd-1.2, jmjd-4, jtr-1, jun-1, K01A12.9, K01A12.t2, K01A12.t4, K01A12.t5, K01A2.10, K01A2.12, K01B6.9, K01G5.10, K01G5.11, K02A11.7, K02A4.4, K02A4.9, K02A4.t1, K02A4.t2, K02A6.3, K02B9.6,
K02B9.7, K02B9.9, K02C4.2, K02C4.5, K02C4.8, K02D10.4, K02D10.8, K02D7.8, K02D7.t1, K02E7.6, K02F2.11, K02F3.2, K02G10.14, K02G10.9, K02H8.6, K03B8.15, K03C7.10, K03C7.11, K03C7.14, K03C7.15, K03C7.6, K03C7.8, K03C7.9, K03H1.19, K03H9.8,
K04A8.1, K04A8.t2, K04B12.2, K04B12.8, K04C1.2, K04C2.10, K04C2.11, K04C2.t3, K04D7.17, K04F10.1, K04F10.7, K04G11.8, K04G2.7, K04G7.1, K05B2.9, K05C4.2, K05C4.7, K05F1.10, K05F1.12, K05F6.10, K06A4.13, K06A4.7, K06A4.t1, K06G5.10, K06G5.5,
K06G5.8, K06H7.2, K07A1.13, K07A1.19, K07A1.t1, K07A9.5, K07B1.4, K07B1.7, K07C10.7, K07C5.11, K07C5.2, K07D4.1, K07D4.2, K07E3.4, K07F5.12, K07G5.5, K07H8.2, K08A8.4, K08B12.7, K08B12.8, K08B5.2, K08B5.4, K08B5.t1, K08C7.9, K08D12.3,
K08D8.3, K08D8.4, K08D8.5, K08D8.6, K08D8.7, K08D8.9, K08E5.11, K08E5.8, K08E7.11, K08E7.12, K08E7.t1, K08F11.6, K08F11.7, K08F4.14, K08F4.3, K08F9.1, K08F9.3, K08F9.4, K08H10.13, K08H2.10, K09A11.t1, K09C4.1, K09C4.5, K09C8.11, K09C8.7,
K09C8.t1, K09D9.1, K09E10.5, K09E2.3, K09E9.11, K09E9.12, K09F5.9, K09F6.7, K09G1.1, K09H9.5, K10B2.4, K10B3.1, K10B3.5, K10B4.3, K10C3.10, K10D11.2, K10D11.5, K10D11.7, K10D2.5, K10D6.15, K10F12.10, K10G4.13, K10G6.5, K10H10.11, K10H10.13,
K10H10.14, K11C4.6, K11D2.4, K11E4.t2, K11E4.t3, K11H12.10, K11H12.12, K11H12.13, K11H12.3, K11H12.4, K11H12.8, K11H3.11, K11H3.9, K11H3.t2, K12C11.3, K12C11.6, K12D9.1, K12G11.14, K12G11.8, K12H4.5, K12H4.7, K12H6.12, K12H6.6, kars-1, kbp-4,
kbp-5, kbrl-1, kel-8, kgb-1, kgb-2, kin-1, kin-10, kin-20, kin-29, klc-1, klf-1, klf-3, klo-1, klp-11, klp-13, klp-18, klp-7, knl-3, kola-1, kola-2, kola-4, kola-5, kqt-2, kri-1, ksr-2,
kvs-3, kynu-1, lact-2, lact-3, lact-6, lact-9, lap-1, lap-2, larp-1, larp-5, lbp-3, lbp-4, lbp-5, lbp-6, lbp-7, ldh-1, lea-1, lec-1, lec-10, lec-11, lec-2, lec-6, lec-9, lelo-4, lem-3,
lem-4, let-23, let-383, let-413, let-502, let-504, let-522, let-7, let-70, let-711, let-721, let-767, let-805, let-858, lev-11, lev-9, lfe-2, lgc-25, lgg-1, lgg-2, lgg-3, lgl-1, lgmn-1, lhgd-1, lhpp-1,
lias-1, lido-13, lido-16, lido-7, lig-4, lim-9, lin-1, lin-13, lin-14, lin-23, lin-24, lin-25, lin-28, lin-29, lin-35, lin-36, lin-38, lin-40, lin-42, lin-46, lin-49, lin-52, lin-53, lin-54, lin-59,
lin-7, lin-9, linc-100, linc-103, linc-105, linc-108, linc-117, linc-118, linc-123, linc-125, linc-127, linc-131, linc-135, linc-138, linc-142, linc-143, linc-150, linc-153, linc-167, linc-2, linc-22, linc-27, linc-33, linc-34, linc-37,
linc-38, linc-48, linc-49, linc-50, linc-53, linc-54, linc-60, linc-61, linc-69, linc-78, linc-8, linc-81, linc-82, linc-84, linc-92, linc-97, lipl-1, lipl-2, lipl-3, lipl-5, lips-10, lips-5, lis-1, lit-1, LLC1.120,
lmd-1, lmd-2, lmp-1, lmp-2, lmtr-3, lnp-1, lon-2, lonp-2, lov-1, lpd-2, lpd-7, lpr-4, lrk-1, lro-1, lron-10, lron-7, lron-8, lron-9, lsm-1, lsm-5, lsm-7, lst-5, lst-6, lsy-12, lsy-2,
lsy-22, ltah-1.1, ltah-1.2, lys-1, lys-2, lys-4, lys-7, lys-8, M01A8.1, M01B12.4, M01E5.3, M01E5.4, M01E5.t1, M01G12.8, M01G12.9, M01H9.3, M01H9.4, M01H9.9, M02D8.3, M02F4.1, M02F4.12, M02F4.t1, M02F4.t2, M02H5.8, M03B6.5,
M03C11.3, M03F4.10, M04C3.1, M04C3.2, M04C3.5, M04D5.3, M04F3.4, M05B5.7, M05B5.9, M106.3, M106.6, M110.3, M117.1, M117.12, M142.5, M163.11, M163.12, M163.13, M163.15, M163.19, M163.20, M163.t2, M176.4, M176.9, M28.10,
M28.13, M28.8, M7.15, M79.10, M79.11, M88.10, maa-1, mab-10, mab-3, madd-3, madf-11, madf-6, madf-8, maea-1, mafr-1, magi-1, magu-2, mai-1, mak-1, mak-2, malt-1, mans-1, mans-3, maoc-1, maph-1.1,
marc-6, mars-1, mask-1, mat-1, math-10, math-15, math-17, math-20, math-21, math-24, math-27, math-33, math-34, math-37, math-38, math-39, math-41, math-44, math-45, max-2, mbk-1, mbk-2, mboa-2, mboa-6, mboa-7,
mca-2, mca-3, mccc-1, mce-1, mcm-10, mcm-3AP, mcm-4, mcm-6, mcm-7, mcrs-1, mct-3, mct-6, mcu-1, mdf-1, mdf-2, mdh-2, mdl-1, mdt-1.2, mdt-18, mdt-22, mdt-6, mdt-8, mdt-9, mec-10, mec-17,
mef-2, meic-1, mek-1, mekk-3, mel-32, melo-1, memb-1, mes-2, mes-6, met-1, metl-1, metl-6, mev-1, mex-1, mfsd-10, mfsd-11, mfsd-13.1, mfsd-8.1, mfsd-8.2, mfsd-8.3, mgrn-1, micu-1, micu-3, mif-1, mif-2,
mif-3, mif-4, mig-1, mig-10, mig-38, mig-5, mir-1830, mir-2, mir-2214, mir-2216, mir-2218.1, mir-2218.2, mir-229, mir-239.1, mir-239.2, mir-241, mir-243, mir-253, mir-270, mir-353, mir-354, mir-355, mir-42, mir-43, mir-44,
mir-47, mir-4920, mir-4929, mir-4934, mir-4936, mir-51, mir-53, mir-5547, mir-5549, mir-5551, mir-5553, mir-5592.1, mir-5595, mir-58.1, mir-60, mir-63, mir-64, mir-65, mir-70, mir-72, mir-73, mir-74, mir-75, mir-77, mir-788,
mir-79, mir-791, mir-794, mir-80, mir-800, mir-8186.2, mir-8206, mir-8207, mir-8208, mir-83, mir-84, mir-90, misc-1, mlc-2, mlk-1, mltn-1, mma-1, mmad-1, mmcm-1, mml-1, mms-19, mob-2, mob-3, mocs-1, moe-3,
mog-1, mog-4, mom-1, mpc-1, mpdu-1, mpk-2, mppb-1, mps-3, mpst-3, mpst-7, mpz-3, mrck-1, mre-11, mrg-1, mrp-2, mrp-3, mrp-5, mrpl-12, mrpl-15, mrpl-17, mrpl-23, mrpl-28, mrpl-37, mrpl-45, mrpl-47,
mrpl-49, mrpl-55, mrpr-1, mrps-17, mrps-21, mrps-28, mrps-31, mrps-7, mrt-2, msra-1, mstr-2, mtch-1, mtcu-2, mtg-1, mtl-1, mtm-3, mtm-5, mtm-9, mtr-4, mtx-1, mut-15, mvk-1, mxl-1, myo-3, myrf-1,
myrf-2, nap-1, nape-1, nape-2, nas-10, nas-23, nas-24, nas-29, nas-39, natb-1, natc-1, nath-10, nbet-1, ncl-1, ncr-1, ncs-2, ncs-5, ndab-2, ndc-80, ndk-1, ndua-1, ndua-13, ndua-2, ndua-8, ndub-7,
ndub-8, nduc-2, nduf-11, nduf-2.2, nduf-9, nduv-3, ndx-6, nep-22, nep-26, nex-1, nex-2, nfi-1, nfm-1, nfx-1, nfya-1, nfyc-1, ngat-1, nhl-2, nhr-101, nhr-104, nhr-105, nhr-106, nhr-107, nhr-108, nhr-109,
nhr-11, nhr-115, nhr-116, nhr-117, nhr-119, nhr-12, nhr-120, nhr-121, nhr-123, nhr-13, nhr-130, nhr-131, nhr-132, nhr-133, nhr-135, nhr-136, nhr-137, nhr-142, nhr-143, nhr-144, nhr-151, nhr-152, nhr-154, nhr-16, nhr-161,
nhr-168, nhr-17, nhr-173, nhr-176, nhr-177, nhr-178, nhr-180, nhr-184, nhr-19, nhr-193, nhr-201, nhr-202, nhr-203, nhr-205, nhr-206, nhr-207, nhr-208, nhr-21, nhr-210, nhr-213, nhr-22, nhr-220, nhr-227, nhr-228, nhr-23,
nhr-232, nhr-237, nhr-238, nhr-247, nhr-255, nhr-256, nhr-273, nhr-287, nhr-291, nhr-3, nhr-31, nhr-32, nhr-34, nhr-35, nhr-4, nhr-40, nhr-47, nhr-48, nhr-50, nhr-53, nhr-55, nhr-56, nhr-57, nhr-58, nhr-59,
nhr-60, nhr-61, nhr-64, nhr-65, nhr-66, nhr-68, nhr-69, nhr-79, nhr-8, nhr-80, nhr-83, nhr-84, nhr-85, nhr-86, nhr-88, nhr-92, nhr-94, nhr-97, nhr-99, nhx-2, nhx-3, nhx-5, nhx-6, nid-1, nifk-1,
nipa-1, nipi-3, nit-1, nkat-3, nlp-31, nlp-34, nlp-4, nlp-8, nlt-1, nmat-2, nmgp-1, nmt-1, noah-1, nob-1, noca-1, nol-10, nol-56, nol-58, nol-6, nola-3, nos-3, nosr-1, npp-12, npp-14, npp-18,
npp-20, npp-22, npp-3, npp-6, npp-7, npp-8, npr-30, nra-2, nra-4, nrde-2, nrde-4, nrf-6, nrfl-1, nsf-1, nspa-9, nspc-17, nspd-11, nspd-7, nspe-8, nspg-10, nspg-14, nspg-3, nspg-6, nspg-9, nsph-1.2,
nstp-2, nstp-6, nstp-8, nsun-1, nsy-7, nta-1, nte-1, ntl-11, ntl-2.1, ntl-3, nubp-1, nucb-1, num-1, nuo-1, nurf-1, nxf-1, nxt-1, nyn-2, oac-14, oac-18, oac-20, oac-3, oac-32, oac-33, oac-46,
oac-5, oac-53, oac-57, oac-6, oac-7, oatr-1, oaz-1, obr-1, obr-4, ocr-3, odc-1, oga-1, orc-3, osgn-1, osm-11, osta-3, otpl-3, otub-2, paa-1, pab-1, pab-2, pabp-2, pac-1, paf-2, pafo-1,
pah-1, paic-1, pak-2, pals-14, pals-15, pals-19, pals-2, pals-20, pals-22, pals-23, pals-24, pals-31, pals-32, pals-34, pals-6, paml-2, panl-3, paqr-1, paqr-2, par-2, par-5, pas-4, pas-5, pash-1, patr-1,
pbrm-1, pbs-1, pbs-2, pbs-3, pbs-7, pcaf-1, pcbd-1, pccb-1, pcf-11, pch-2, pck-2, pcmd-1, pcn-1, pcp-1, pcp-2, pcp-3, pcyt-1, PDB1.1, pde-12, pde-6, pdhk-2, pdi-1, pdi-2, pdi-6, pdr-1

Factor: nhr-28 (Nuclear hormone receptor family member nhr-28)
